microRNA set: KDM1B
Species: Homo sapiens
Database: miEAA, NPInter mature

microRNAs (22):
hsa-miR-30a-3p hsa-miR-1299 hsa-miR-181d-5p hsa-miR-548n hsa-miR-30d-3p hsa-miR-19a-3p hsa-miR-205-3p hsa-miR-449c-3p hsa-miR-548f-3p hsa-miR-548e-3p hsa-miR-494-3p hsa-miR-20a-3p hsa-miR-450b-3p hsa-miR-34b-3p hsa-miR-4328 hsa-miR-522-3p hsa-miR-30e-3p hsa-miR-192-3p hsa-miR-19b-2-5p hsa-miR-548a-3p hsa-miR-19b-1-5p hsa-miR-875-3p
